Organism: Mus musculus
Source: miEAA, miRTarBase mature

microRNAs (11):
mmu-miR-9-5p, mmu-miR-17-5p, mmu-miR-24-3p, mmu-miR-362-3p, mmu-miR-19b-3p, mmu-miR-329-3p, mmu-miR-466i-3p, mmu-miR-374c-5p, mmu-miR-324-3p, mmu-miR-466f-3p, mmu-miR-301b-3p

microRNA set: Adcyap1r1
